Organism: Homo sapiens
Source: miEAA, GO Annotations indirect mature

microRNAs (45):
- hsa-miR-122-5p
- hsa-miR-1248
- hsa-miR-1304-3p
- hsa-miR-1307-3p
- hsa-miR-130b-5p
- hsa-miR-138-2-3p
- hsa-miR-141-3p
- hsa-miR-143-5p
- hsa-miR-155-5p
- hsa-miR-200a-3p
- hsa-miR-205-3p
- hsa-miR-2276-3p
- hsa-miR-3135b
- hsa-miR-33a-5p
- hsa-miR-33b-5p
- hsa-miR-3613-3p
- hsa-miR-3652
- hsa-miR-365a-3p
- hsa-miR-365b-3p
- hsa-miR-3674
- hsa-miR-374a-5p
- hsa-miR-374b-5p
- hsa-miR-4284
- hsa-miR-4297
- hsa-miR-4430
- hsa-miR-4449
- hsa-miR-4480
- hsa-miR-4638-5p
- hsa-miR-4778-3p
- hsa-miR-504-3p
- hsa-miR-532-5p
- hsa-miR-5581-5p
- hsa-miR-5693
- hsa-miR-5698
- hsa-miR-607
- hsa-miR-6499-3p
- hsa-miR-6741-3p
- hsa-miR-6780a-3p
- hsa-miR-6789-3p
- hsa-miR-6875-3p
- hsa-miR-6881-3p
- hsa-miR-6890-3p
- hsa-miR-7111-3p
- hsa-miR-7844-5p
- hsa-miR-877-3p

microRNA set: syntaxin-3 binding (GO:0030348)
